# mild pre-eclampsia

Organism: Danio rerio
Source: Alliance of Genome Resources disease annotations
Evidence codes: IEA electronic annotation

A pre-eclampsia characterized by the presence of hypertension without evidence of end-organ damage, in a woman who was normotensive before 20 weeks' gestation.

Associated genes (1):
- gpx3 (glutathione peroxidase 3): marker via orthology, IEA based on GPX3 (Hsa)

Identifier: DOID:10590
Parent terms: is a pre-eclampsia
